# ageinduced

Organism: Homo sapiens
Source: Harmonizome dataset GeneRIF Biological Term Annotations
Set type: biological term
Association: gene-biological term associations from literature-supported statements describing functions of genes
Measurement: association by literature curation

Genes (12):
- AGER (advanced glycosylation end-product specific receptor)
- CAV1 (caveolin 1)
- CCN2 (cellular communication network factor 2)
- CDKN2A (cyclin dependent kinase inhibitor 2A)
- DDOST (dolichyl-diphosphooligosaccharide--protein glycosyltransferase non-catalytic subunit)
- GNAI1 (G protein subunit alpha i1)
- MAPT (microtubule associated protein tau)
- MIR214 (microRNA 214)
- NCOA1 (nuclear receptor coactivator 1)
- PPARG (peroxisome proliferator activated receptor gamma)
- RBP4 (retinol binding protein 4)
- THBS1 (thrombospondin 1)
